STAMBP
Homo sapiens, Enrichr library BioPlex 2017

Set type: proteins that physically interact with the named protein or belong to its complex
Resource: http://bioplex.hms.harvard.edu/

Genes (20):
CIMAP1C SLC25A41 GAK PIK3C2A GTSE1 CHMP1A BMP2K RALBP1 GRB2 IGHG2 CLINT1 CHMP2A VTI1B STAMBPL1 CLTCL1 AP2A1 CDKL3 GRAP2 RDH12 CHMP3
